# ALK2-IN-2

Organism: Homo sapiens
Source: Probes & Drugs

Targets (9):
- ACVR1B (activin A receptor type 1B): biochemical pActivity 4.74
- ACVR2A (activin A receptor type 2A): biochemical pActivity 5.62
- BMPR1A (bone morphogenetic protein receptor type 1A): biochemical pActivity 5.19
- TGFBR2 (transforming growth factor beta receptor 2): biochemical pActivity 6.16
- ACVR1 (activin A receptor type 1): biochemical pActivity 8.05; cellular pActivity 8.1
- TGFBR1 (transforming growth factor beta receptor 1): biochemical pActivity 4.73
- ACVRL1 (activin A receptor like type 1): biochemical pActivity 7.29
- BMPR1B (bone morphogenetic protein receptor type 1B): biochemical pActivity 4.88
- ACVR2B (activin A receptor type 2B): biochemical pActivity 5.5
